Organism: Homo sapiens
Source: Enrichr library Azimuth Cell Types 2021
Set type: marker genes of a cell type
Resource: https://azimuth.hubmapconsortium.org/

Genes (10):
- AC004585.1
- CAV1 (caveolin 1)
- DTHD1 (death domain containing 1)
- FXYD2 (FXYD domain containing ion transport regulator 2)
- GZMA (granzyme A)
- GZMK (granzyme K)
- MIR4422HG (MIR4422 host gene)
- MYB (MYB proto-oncogene, transcription factor)
- NUCB2 (nucleobindin 2)
- PTPN3 (protein tyrosine phosphatase non-receptor type 3)

Gene list: Double-negative T CL0000935
